# carm1 and regulation of the estrogen receptor

Organism: Homo sapiens
Source: Harmonizome dataset Biocarta Pathways
Set type: pathway
Association: protein-pathway associations from curated pathways
Measurement: association by literature curation

Genes (12):
- GRIP1 (glutamate receptor interacting protein 1)
- CARM1 (coactivator associated arginine methyltransferase 1)
- GTF3A (general transcription factor IIIA)
- ESR1 (estrogen receptor 1)
- GTF2F1 (general transcription factor IIF subunit 1)
- GTF2E1 (general transcription factor IIE subunit 1)
- CREBBP (CREB binding lysine acetyltransferase)
- NR3C1 (nuclear receptor subfamily 3 group C member 1)
- MEF2C (myocyte enhancer factor 2C)
- POLR2A (RNA polymerase II subunit A)
- EP300 (EP300 lysine acetyltransferase)
- GTF2A1 (general transcription factor IIA subunit 1)

Link: http://cgap.nci.nih.gov/Pathways/BioCarta/h_carm-erPathway
